# Trichodysplasia

Organism: Homo sapiens
Source: Human Phenotype Ontology gene annotations

Developmental dysplasia of the hair.

Genes with this phenotype in their diseases (2):
- PADI3 (peptidyl arginine deiminase 3): Uncombable hair syndrome (ORPHA:1410, very frequent)
- TGM3 (transglutaminase 3): Uncombable hair syndrome (ORPHA:1410, very frequent)

Identifier: HP:0002552
Parent terms: is a Abnormal hair morphology
